Organism: Homo sapiens
Source: ChEA3 tissue library, endocrine glands
Content: genes co-expressed with the factor in samples of this tissue

Co-expressed genes (300):
MCHR1, OR4C49P, RP11-496I2.4, GJA8, MED15P3, OR1N1, RP11-167N4.5, AC009947.5, DNM1P24, RP11-583F24.5, OR4F6, RPL5P31, RP13-539F13.2, TUBA3GP, CTD-3187F8.7, OR5M2P, PASD1, ARL5AP2, OR7H2P, HMGN2P16, RP11-142I2.1, RPL17P45, DNM1P50, CYCSP53, TMEM225,
GOT2P5, RAC1P6, SBK2, IGLVIV-64, AC011513.3, MTCO3P20, RP11-424E7.6, RP11-349A22.2, OR5BC1P, CTD-2008P7.7, RPL26P3, RP11-341B24.3, AC066692.3, SUMO2P2, NEUROD6, RP11-427G18.1, PRAMENP, DPPA3P1, MMD2, C18orf63, AC007204.3, KHDC1L, AP000403.3, KRTAP5-3, OR6C66P,
AMYP1, NFU1P1, CLUHP8, FUCA1P1, RP4-614C10.4, NHERF4, CTB-31N19.2, PRAMEF13, RP11-78E6.1, LRRC74A, OR5H15, RP11-615I2.3, CPNE6, RP11-260A9.1, ACOD1, OR13C1P, ICE2P2, NBPF13P, OR10J1, EQTN, KRT18P45, NKX6-3, RP11-697E2.9, RPL7AP25, LCN1,
IGHV3-75, RP11-430K21.2, HNRNPA1P19, IGLV3-12, OR7E110P, IGKV1OR9-2, MED15P5, USP17L18, OR4A6P, OR52Y1P, OR51A1P, FAM170A, RP11-321E2.7, MTCO2P20, MIPEPP2, AC144838.2, RPS26P43, RP5-1119A7.11, RP11-640M9.4, RP11-321E2.9, RP11-536C10.20, AC090505.5, RP11-321E2.8, RPS23P2, RP11-515C16.1,
ZDHHC20P1, RP11-545G3.2, DNM1P32, USP17L3, HNRNPKP1, OR7E8P, TRGV8, RP11-402P6.13, ARL6IP1P1, POU4F2, HNRNPA1P60, NPM1P11, RP11-14J16.1, IGKV1OR2-1, CYP26C1, EN1, LCN8, SYCE3, AC064853.3, CH17-164J11.1, GUCA1A, NOBOX, OR1H1P, RP11-479F13.1, AC073135.4,
OR10J3, PRAMEF14, CTC-559E9.12, BTNL3, FAM86LP, RP11-810P12.1, GPR179, B3GAT3P1, FADS2B, KHSRPP1, IGLV4-3, MARK2P9, IGKV1D-33, IL17REL, USP17L1, TBC1D3P3, GAPDHP47, RPL29P30, DMRTC1, ATP5MC1P8, MYO5BP1, WIZP1, SLC25A6P3, RP13-254B10.1, RP11-119H12.3,
AL121578.7, C8A, ADAMTS8, COX6CP16, RP11-428J1.2, RP11-388M20.7, RPL36AP45, THAP12P4, CCNB2P1, OR13D3P, CTD-2266L18.1, AC004893.10, HMGB3P21, CTB-167G5.3, FAM197Y7, IGKV1OR10-1, IGLL1, RP11-686G8.1, C5orf58, ALG1L13P, SCDP1, TREML3P, KCNK16, USP17L15, SPHKAP,
USP17L17, OR6C74, KRT17P5, IGLL3P, HNRNPA1P57, APOC4-APOC2, MRGPRX3, RP11-551L14.7, UBQLNL, SLC4A1APP1, C9orf50, PMS2P6, RP11-411B10.4, CREB3L3, CCL4L2, OR13D1, TMEM132C, NEFHP1, RP11-401E5.2, DUX4L18, RPL6P12, NODAL, OLIG3, SPDYE7P, RP11-529J17.3,
GPRC5D, ZSWIM3, RP11-411B10.5, AANAT, DPPA3P2, CCL25, PROKR1, FNDC8, AC130360.7, RP11-1099M24.8, KRT73, SPATA31F3, RXFP3, HPX, KLK8, RP11-490K7.4, RP11-153M7.1, PHB1P20, VSIG10L, CLCN1, HLA-DRB6, WBP1LP2, RP11-295P22.2, DNAH8, CT476828.20,
DMRTA2, UBE2L4, PPIAL4F, SAMM50P1, SRMP2, RP11-17M15.2, ACR, DUX4L26, CDC27P1, CHRNB2, RP11-315D13.1, CH17-53B9.2, PCDHGA4, RP11-33A14.3, CPA1, GRK6P1, FAM166AP7, AGXT2, FAM197Y8, USP41P, CPNE9, NR2E3, CTAGE11P, HMGB3P20, RUFY4,
KCNH1, ELOCP31, RP11-154P18.2, CIMIP5, KRTAP5-4, PM20D1, RP11-536P16.5, RP11-111F5.2, SCN5A, CT476828.21, CT476828.5, SLC13A2, KRT17P7, XXBAC-BPG111L9.8, ABC13-47488600E17.1, KRTAP10-11, CCKBR, PRICKLE3, ZNF812P, KIF25, PDZD9, RP11-62G11.1, PPIAP19, RPS5P7, LLNLR-304A6.2,
RP11-402P6.12, TMEM187, RASSF10, CCDC74A, CNTN2, CA7, NBEAP3, TECTB, NUTM2F, FUT3, PSG10P, GLYCTK, NBPF17P, ZNF33BP1, MICOS10P3, OVCH2, THAP10, DUSP13B, UNC119, DUX4L17, AF277315.13, HMGB1P46, SLC47A1P1, RP11-552F3.12, RP11-727A23.1

Transcription factor: IRX4 (iroquois homeobox 4)
